Organism: Xenopus laevis
Source: Gene Ontology annotations
Aspect: biological process
Evidence codes: IEA electronic annotation; IGI genetic interaction; IMP mutant phenotype; ISS sequence or structural similarity

Genes annotated directly (15):
- foxa2.L (forkhead box A2 L homeolog): acts upstream of or within, IMP PMID:14697355; IEA
- foxa4.L (forkhead box A4 L homeolog): acts upstream of or within, IMP PMID:7789266; IEA
- foxd3.L (forkhead box D3 L homeolog): acts upstream of or within, IMP PMID:17138566
- fzd7.L (frizzled class receptor 7 L homeolog): acts upstream of or within, IMP PMID:10751186
- gdf3.S (growth differentiation factor 3 S homeolog): acts upstream of or within, IMP PMID:12070085; IMP PMID:12361977
- map3k7.L (mitogen-activated protein kinase kinase kinase 7 L homeolog): acts upstream of or within, IMP PMID:15004007
- nlk.2.S (nemo-like kinase, gene 2 S homeolog): acts upstream of or within, IMP PMID:15004007
- nodal2.L (nodal homolog 2 L homeolog): acts upstream of or within, IMP PMID:10375512; IMP PMID:12070085; IMP PMID:15530392; IMP PMID:9310324
- rab7a.L (RAB7A, member RAS oncogene family L homeolog): acts upstream of or within, IMP (part of gastrulation; part of left/right axis specification) PMID:36105355
- sia1.L (siamois homeodomain 1 L homeolog): acts upstream of or within, IGI with tbxt.S PMID:8898219
- stat3.L (signal transducer and activator of transcription 3 gene 1 L homeolog): acts upstream of or within, IMP PMID:15004007
- tle4.S (TLE family member 4, transcriptional corepressor S homeolog): acts upstream of or within, IMP PMID:17138566
- vegt.L (vegt protein L homeolog): acts upstream of or within, IMP PMID:9012531; IMP PMID:9012537; IMP PMID:9165117
- ventx1.2.S (VENT homeobox 1, gene 2 S homeolog): acts upstream of or within, IMP PMID:8557046; IMP PMID:9502725
- ventx1.L (VENT homeobox 1 gene 1 L homeolog): acts upstream of or within, IMP PMID:8692829

Genes annotated directly: acts upstream of or within, ISS (4):
eomes.L, fzd7.S, stat3.2.L, ventx1.S

Genes annotated directly: acts upstream of or within, IEA (4):
- foxa1.L (forkhead box A1 L homeolog)
- foxa1.S (forkhead box A1 S homeolog)
- foxa2.S (forkhead box A2 S homeolog)
- foxa4.S (forkhead box A4 S homeolog)

Further genes annotated to more specific terms (9):
- cxcl12.L (C-X-C motif chemokine ligand 12 L homeolog)
- cxcr4.L (C-X-C motif chemokine receptor 4 L homeolog)
- cxcr4.S (C-X-C motif chemokine receptor 4 S homeolog)
- fgf8.L (fibroblast growth factor 8 L homeolog)
- foxh1.L (forkhead box H1 L homeolog)
- nodal1.L (nodal homolog 1 L homeolog)
- p2ry4.L (pyrimidinergic receptor P2Y, G-protein coupled, 4 L homeolog)
- pnhd.L (pinhead L homeolog)
- tbx20.L (T-box 20 L homeolog)

GO term: mesoderm formation
The process that gives rise to the mesoderm. This process pertains to the initial formation of the structure from unspecified parts.
Identifier: GO:0001707
Parent terms: is a formation of primary germ layer; part of mesoderm morphogenesis
Child terms with annotated genes: mesoderm migration involved in gastrulation (4); axial mesoderm formation (2); mesodermal cell differentiation (2); paraxial mesoderm formation (1); lateral mesoderm formation (1)
